# E2F1 (E2F transcription factor 1)

Organism: Homo sapiens
Source: ChEA3 tissue library, colon
Content: genes co-expressed with the factor in samples of this tissue

Co-expressed genes (300):
MCM7, PSMA7, KIF4A, MRGBP, AHCY, CSE1L, POLD1, PPIA, AURKA, WDR5, PAQR4, CENPA, ZMYND19, SIGMAR1, PIMREG, ENTR1, SNRPB, CCT7, FBL, CDCA5, TOMM40, TOMM34, KIF2C, MCM2, PPM1G,
CENPH, CENPO, NCAPG2, POP7, SAPCD2, CCT6A, NCAPD2, CDK4, SENP3, CDC25C, RUVBL2, AC004967.7, RFC2, PHF19, COPRS, POC1A, MCM6, PPP1R14B, CKS2, BOD1, BUB1, TPX2, CCT4, CDK1, TEAD4,
CDCA8, CDC45, DBF4, EFTUD2, USP5, PTPMT1, BIRC5, CKAP2, CDCA4, BUD23, IRAK1, CCT5, FOXM1, PRMT1, PRC1, FANCG, PDAP1, FTSJ1, NAA10, PSMB7, NONO, TFDP1, TRIP13, CBX3, TRAP1,
QSOX2, MCM4, FEN1, EIF4H, NAP1L4, MRM2, SPAG5, RAN, RPL7A, SLC3A2, ABCF2, MRPL37, NUSAP1, DTYMK, SLC4A2, RACGAP1, MRPS26, PFN2, ZNF367, MAD2L1, SEPHS1, YWHAQ, MYBL2, CKAP5, SAE1,
NSUN5, ANLN, SLBP, STK32C, RAD54L, MCM3, DDIAS, TCF19, MSH2, NCAPD3, SET, UHRF1, PDRG1, HMMR, ERI3, PPP5C, NCAPH, B3GALT6, PTPA, MRTO4, UBA2, DLGAP5, MTA2, SHMT2, XRCC3,
SSRP1, ZNF48, CCNB1, POLE3, AURKB, UTP14A, VBP1, RNASEH2A, GMPS, ERH, SMC4, KIF11, RPS2, UBE2M, SAC3D1, YTHDF1, RRM1, GEMIN4, ALKBH4, NCAPG, PSMD11, SUV39H1, RCC1L, PSMB4, TEDC2,
NOP2, CDC6, RPS7, KIFC1, CEP55, CDC25A, UBE2S, DBIL5P, SMIM45, NUDT1, PSMD3, COPS3, TUBA1B, PTDSS2, AGBL5, UNG, MEPCE, ATAD3A, SLC1A5, POLR3H, TACC3, DNAJC9, PUS7, CKAP2L, RPS27A,
PIGW, CSTF2, CAD, RPS21, DEPDC1B, RPA2, TSN, PSMD13, KNSTRN, NPM1, RPL18, CHEK1, ARMC6, XPO5, GINS2, THOP1, CDC7, DSN1, LSM14B, MBD3, ORC1, GTSE1, TTK, ELAC2, HMGB3,
CENPW, KPNA2, RPA1, RPS17, CAMK2N2, ADISSP, TOP2A, RANGAP1, CDCA7L, SSB, WDR62, H2AZ1, GAPDH, RFC3, CCNA2, STIP1, PARP1, TPD52L2, CCNB2, SLX9, AIF1L, FASTKD4, DHX33, RRP1B, TKT,
ATIC, NXT1, RAE1, CCT2, BAZ1B, IPO7, PBK, UTP18, XRCC5, CBX2, PLXNA1, SARS2, RPL36A, ARHGAP11A, LMNB2, MIS18A, MRM3, MAGEF1, EIF3I, HSPD1, U2AF2, RPL27, FANCI, CDC20, STMN1,
SLC5A6, TNPO3, GPI, RPS19, THOC3, LAGE3, XPO1, DTL, CBX8, FAHD2B, RMI2, BMP7, MTCP1, RPS5, H2AX, HMGB1, EZH2, F12, PSMC2, RFC4, WDR54, PRB3, PSMC3, AEN, EEF1B2,
PTDSS1, HDHD5, RP11-423H2.1, RPL8, CENPI, TRIP6, RPSA, TRMT112, RFWD3, ETV4, KIF20A, ITGB1BP1, GRWD1, TRIM28, NUP205, RAD51AP1, EIF5A, MRPL9, AGAP3, EIF3D, XRN2, ERCC2, ASF1B, CDK16, DDX27
